# extracellular region (part 4 of 6)

Organism: Homo sapiens
Source: Gene Ontology annotations
Aspect: cellular component
Further genes annotated only to more specific terms: 1539
Evidence codes: EXP inferred from experiment; HDA high-throughput direct assay; IBA biological aspect of ancestor; IC inferred by curator; IDA direct assay; IEA electronic annotation; IGI genetic interaction; IMP mutant phenotype; IPI physical interaction; ISS sequence or structural similarity; NAS non-traceable author statement; TAS traceable author statement

The space external to the outermost structure of a cell. For cells without external protective or external encapsulating structures this refers to space outside of the plasma membrane. This term covers the host cell environment outside an intracellular parasite.

Genes annotated directly, continued:
- KRT87P: located in, HDA (part of secretion of lacrimal gland) PMID:23580065
- KRT9: located in, HDA (part of secretion of lacrimal gland) PMID:22664934; HDA (part of secretion of lacrimal gland) PMID:23580065
- KRTDAP: is active in, IBA | located in, IDA PMID:15140226; IEA
- LACRT: is active in, IBA | located in, IDA PMID:17850790; HDA (part of secretion of lacrimal gland) PMID:22664934; HDA (part of secretion of lacrimal gland) PMID:23580065; IEA
- LALBA: is active in, IBA | located in, TAS PMID:7644538; IEA
- LAMA1: located in, IDA PMID:10964500; TAS
- LAMA4: located in, EXP PMID:25326458; EXP PMID:36213313; EXP PMID:37453717; TAS; 1 more
- LAMA5: located in, IDA PMID:10964500; TAS
- LAMB1: located in, IDA PMID:10964500; TAS
- LAMC1: located in, NAS PMID:10964500; TAS
- LAMP2: located in, IDA (part of sputum) PMID:25645918
- LBP: is active in, IDA PMID:23430250; IBA | located in, IDA PMID:11528597; IDA PMID:2402637; IDA PMID:24120359; EXP PMID:7517398; 3 more
- LCAT: is active in, IBA | located in, EXP PMID:10222237; IDA PMID:10559507; EXP PMID:19065001; IDA PMID:3458198; 5 more
- LCN1: is active in, IBA | located in, IDA PMID:21805676; HDA (part of secretion of lacrimal gland) PMID:22664934; HDA (part of secretion of lacrimal gland) PMID:23580065; IDA PMID:8999869; 2 more
- LCN1P1: is active in, IBA | located in, HDA (part of secretion of lacrimal gland) PMID:22664934; HDA (part of secretion of lacrimal gland) PMID:23580065; IEA
- LCN2: is active in, IBA | located in, EXP PMID:12453413; HDA (part of colostrum) PMID:16502470; HDA (part of secretion of lacrimal gland) PMID:22664934; IDA (part of sputum) PMID:25645918; 6 more
- LCP1 (lymphocyte cytosolic protein 1): located in, HDA (part of colostrum) PMID:16502470; HDA (part of secretion of lacrimal gland) PMID:22664934
- LECT2: located in, TAS PMID:9266841; IEA
- LEP: is active in, IBA | located in, TAS PMID:9054940; TAS; IEA; ISS
- LFNG: located in, NAS PMID:10341080
- LGALS1 (galectin 1): located in, HDA (part of ascending aorta) PMID:20551380; HDA (part of saphenous vein) PMID:27068509; EXP PMID:32272059; IEA
- LGALS13: is active in, IDA PMID:40246981 | located in, IEA
- LGALS3: is active in, IDA PMID:16982911; IDA PMID:26582946 | located in, HDA (part of secretion of lacrimal gland) PMID:22664934; HDA (part of secretion of lacrimal gland) PMID:23580065; HDA (part of saphenous vein) PMID:27068509; EXP PMID:32272059; 1 more
- LGALS3BP: located in, HDA (part of colostrum) PMID:16502470; IDA (part of sputum) PMID:25645918; HDA (part of saphenous vein) PMID:27068509; TAS PMID:8390986; 2 more
- LGALS7: located in, TAS PMID:7534301; IEA
- LGALS8: located in, TAS PMID:8692978
- LGALS9: located in, IDA (part of blood plasma) PMID:20209097; IEA
- LGI1: is active in, IBA | located in, EXP PMID:16787412; EXP PMID:17067999; IDA PMID:17067999; EXP PMID:9879993; 2 more
- LGI3 (leucine rich repeat LGI family member 3): located in, IDA PMID:35948005; TAS; IEA
- LGMN: located in, IDA PMID:18377911
- LIF: is active in, IC PMID:11294841; IBA | located in, IC PMID:12643274; TAS; IEA
- LILRA5: located in, EXP PMID:12393390; IMP PMID:12393390; IEA
- LILRB2: located in, IDA PMID:14971032
- LIME1: located in, HDA (part of secretion of lacrimal gland) PMID:22664934
- LIPC: is active in, IBA | located in, EXP PMID:2828141; IDA PMID:2839510; TAS; IEA
- LIPG: is active in, IBA | located in, IDA PMID:10192396; EXP PMID:10318835; TAS; IEA
- LIPH (lipase H): is active in, IBA | located in, IDA PMID:12963729; IEA
- LIPI: is active in, IBA | located in, EXP PMID:12963729; IDA PMID:12963729; IEA
- LMAN2: located in, IDA (part of macrophage) PMID:22016386
- LOX: is active in, IBA | located in, IDA PMID:31152061; TAS; ISS; IEA
- LOXL1: is active in, IBA | located in, IDA PMID:37602378; TAS PMID:7689553; TAS; IEA
- LOXL2: is active in, IBA | located in, IDA PMID:23319596
- LOXL3: is active in, IBA | located in, IDA PMID:11284725; ISS; IEA
- LPA: located in, NAS PMID:14718574; TAS
- LPL (lipoprotein lipase): is active in, IBA | located in, IDA PMID:11342582; EXP PMID:11893776; IDA PMID:12573449; EXP PMID:12641539; 8 more
- LPO: is active in, IBA | located in, EXP PMID:12626341; IDA (part of saliva) PMID:24248522; TAS; IEA
- LRG1: is active in, IBA | located in, NAS PMID:12223515; NAS PMID:14718574; HDA (part of colostrum) PMID:16502470; IDA PMID:20363744; 3 more
- LRIG3 (leucine rich repeats and immunoglobulin like domains 3): located in, HDA (part of secretion of lacrimal gland) PMID:22664934
- LRPAP1: located in, TAS PMID:14645246
- LRRC4C: located in, HDA (part of secretion of lacrimal gland) PMID:22664934
- LRRK2: located in, HDA (part of secretion of lacrimal gland) PMID:22664934
- LTBP1: located in, EXP PMID:16157329; HDA (part of saphenous vein) PMID:27068509; TAS; IEA
- LTBP2: located in, HDA (part of ascending aorta) PMID:20551380; HDA (part of saphenous vein) PMID:27068509
- LTBP3: located in, EXP PMID:12154076; HDA (part of saphenous vein) PMID:27068509; TAS; IEA
- LTBP4: located in, HDA (part of ascending aorta) PMID:20551380; HDA (part of saphenous vein) PMID:27068509; TAS
- LTF (lactotransferrin): is active in, IBA | located in, IDA PMID:12788072; HDA (part of colostrum) PMID:16502470; IDA (part of seminal fluid) PMID:17567961; IDA (part of seminal fluid) PMID:18714013; 4 more
- LUM: is active in, IBA | located in, NAS PMID:14718574; HDA (part of ascending aorta) PMID:20551380; HDA (part of saphenous vein) PMID:27068509; TAS
- LY6K: located in, EXP PMID:18089789; TAS; IEA
- LY96: located in, EXP PMID:11593030; TAS; IEA
- LYG2: is active in, IBA | located in, IDA PMID:21093056; IEA
- LYPD3: located in, HDA (part of colostrum) PMID:16502470; TAS
- LYZ: is active in, IBA | located in, HDA (part of colostrum) PMID:16502470; IDA PMID:21805676; HDA (part of secretion of lacrimal gland) PMID:22664934; HDA (part of secretion of lacrimal gland) PMID:23580065; 3 more
- LYZL6: located in, EXP PMID:28182716; IEA
- MAN2B1: located in, IDA PMID:11350179; EXP PMID:21505070; IDA (part of sputum) PMID:25645918; TAS; 1 more
- MAN2B2: located in, EXP PMID:16115860; IEA
- MANF: is active in, IBA | located in, EXP PMID:18561914; EXP PMID:22637475; EXP PMID:29497057; TAS; 1 more
- MAP2K2: located in, NAS PMID:8388392
- MAPK15: located in, NAS PMID:11875070
- MAPT: located in, NAS (part of central nervous system) PMID:28386764; EXP PMID:32272059; IEA
- MASP1: is active in, IDA PMID:27535802; IBA | located in, EXP PMID:11290788; IDA PMID:11485744; EXP PMID:27535802; TAS; 1 more
- MASP2: is active in, IBA | located in, EXP PMID:22966085; EXP PMID:9087411; TAS; IEA
- MATN4: located in, TAS PMID:9827539; TAS; IEA
- MBL2 (mannose binding lectin 2): is active in, IBA | located in, TAS PMID:1304173; IDA (part of blood plasma) PMID:23544079; EXP PMID:7982896; TAS; 1 more
- MBTPS1: located in, EXP PMID:9990022; IEA
- MCAM: is active in, IBA | located in, HDA (part of saphenous vein) PMID:27068509; IEA
- MCF2L: located in, HDA (part of secretion of lacrimal gland) PMID:22664934
- MDGA1: located in, HDA (part of secretion of lacrimal gland) PMID:22664934; TAS
- MDH1: located in, HDA (part of secretion of lacrimal gland) PMID:22664934
- MDS2: located in, HDA (part of secretion of lacrimal gland) PMID:23580065
- MECP2: located in, HDA (part of secretion of lacrimal gland) PMID:22664934
- MEP1A: is active in, IBA | located in, TAS PMID:8262185
- MEP1B: is active in, IBA | located in, EXP PMID:10215852; IEA
- MEPE: located in, EXP PMID:37453717; IEA
- MERTK: located in, IDA (part of retinal pigment epithelial cell) PMID:18395422
- METRNL: is active in, IBA | located in, ISS; IEA; ISS (part of adipose tissue) PMID:24393292
- MFAP4: located in, IDA PMID:22355679; HDA (part of saphenous vein) PMID:27068509; TAS
- MFGE8: is active in, IBA | located in, HDA (part of colostrum) PMID:16502470; TAS; IEA
- MFNG: located in, TAS PMID:9187150
- MGAT5 (alpha-1,6-mannosylglycoprotein 6-beta-N-acetylglucosaminyltransferase): located in, EXP PMID:17142794; IEA
- MIA: located in, TAS PMID:7923218; IEA
- MICA: is active in, IBA | located in, IDA PMID:18676862
- MIF: is active in, IBA | located in, IDA PMID:12782713; EXP PMID:15908412; EXP PMID:19454686; IDA (part of blood plasma) PMID:21817065; 5 more
- MINPP1: is active in, IMP PMID:33257696; IBA | located in, IEA
- MIR1-1: located in, IDA (part of blood plasma) PMID:20159880
- MIR100: located in, HDA (part of blood plasma) PMID:26646931
- MIR101-1: located in, HDA (part of blood plasma) PMID:26646931
- MIR103A1: located in, HDA (part of blood plasma) PMID:18766170; HDA (part of blood plasma) PMID:26646931
- MIR106A: located in, IDA (part of blood plasma; produced by platelet) PMID:26646931
- MIR106B: located in, HDA (part of blood plasma) PMID:26646931
- MIR107: located in, HDA (part of blood plasma) PMID:26646931
- MIR10A: located in, HDA (part of blood plasma) PMID:26646931
- MIR10B (microRNA 10b): located in, HDA (part of blood plasma) PMID:26646931
- MIR122: located in, HDA (part of blood plasma) PMID:26646931
- MIR1249: located in, HDA (part of blood plasma) PMID:26646931
- MIR125A: located in, HDA (part of blood plasma) PMID:26646931
- MIR125B1 (microRNA 125b-1): located in, HDA (part of blood plasma) PMID:26646931
- MIR125B2: located in, HDA (part of blood plasma) PMID:26646931
- MIR126: located in, IDA (part of blood plasma) PMID:26646931; HDA (part of blood plasma) PMID:18766170; IDA (part of blood plasma; produced by platelet) PMID:26646931
- MIR127: located in, HDA (part of blood plasma) PMID:26646931
- MIR1273H (microRNA 1273h): located in, HDA (part of blood plasma) PMID:26646931
- MIR128-1: located in, HDA (part of blood plasma) PMID:26646931
- MIR1296: located in, HDA (part of blood plasma) PMID:26646931
- MIR1301: located in, HDA (part of blood plasma) PMID:26646931
- MIR1306: located in, HDA (part of blood plasma) PMID:26646931
- MIR1307: located in, HDA (part of blood plasma) PMID:26646931
- MIR130A: located in, HDA (part of blood plasma) PMID:26646931
- MIR130B: located in, HDA (part of blood plasma) PMID:26646931
- MIR132: located in, IDA (produced by pericyte) PMID:21868695
- MIR133A1 (microRNA 133a-1): located in, IDA (part of blood plasma) PMID:20159880; HDA (part of blood plasma) PMID:26646931; IDA (part of blood plasma) PMID:28257760
- MIR134: located in, HDA (part of blood plasma) PMID:26646931
- MIR136: located in, HDA (part of blood plasma) PMID:26646931
- MIR139: located in, HDA (part of blood plasma) PMID:26646931
- MIR140: located in, HDA (part of blood plasma) PMID:26646931
- MIR141: located in, HDA (part of blood plasma) PMID:26646931
- MIR142: located in, HDA (part of blood plasma) PMID:18766170; IDA (part of blood plasma) PMID:25203061; HDA (part of blood plasma) PMID:26646931
- MIR143: located in, HDA (part of blood plasma) PMID:26646931
- MIR144: located in, HDA (part of blood plasma) PMID:26646931; HDA (part of blood plasma) PMID:18766170
- MIR1468: located in, HDA (part of blood plasma) PMID:26646931
- MIR146A: located in, HDA (part of blood plasma) PMID:18766170; IDA (part of blood plasma; produced by platelet) PMID:26646931
- MIR148A: located in, HDA (part of blood plasma) PMID:26646931
- MIR148B: located in, HDA (part of blood plasma) PMID:26646931
- MIR150: located in, HDA (part of blood plasma) PMID:26646931
- MIR151A: located in, HDA (part of blood plasma) PMID:26646931
- MIR151B: located in, HDA (part of blood plasma) PMID:26646931
- MIR152: located in, HDA (part of blood plasma) PMID:26646931
- MIR15A (microRNA 15a): located in, HDA (part of blood plasma) PMID:26646931
- MIR15B: located in, HDA (part of blood plasma) PMID:26646931; IDA (produced by endothelial cell of umbilical vein) PMID:28254819
- MIR16-1: located in, HDA (part of blood plasma) PMID:18766170; IDA (part of blood plasma) PMID:20159880; HDA (part of blood plasma) PMID:26646931
- MIR16-2: located in, HDA (part of blood plasma) PMID:26646931
- MIR17: located in, HDA (part of blood plasma) PMID:26646931
- MIR181A1: located in, HDA (part of blood plasma) PMID:26646931
- MIR181A2: located in, HDA (part of blood plasma) PMID:26646931; HDA (part of blood plasma) PMID:18766170; IDA (part of blood plasma) PMID:26322847
- MIR181B1: located in, HDA (part of blood plasma) PMID:26646931
- MIR181C: located in, HDA (part of blood plasma) PMID:26646931
- MIR181D: located in, HDA (part of blood plasma) PMID:26646931
- MIR182: located in, HDA (part of blood plasma) PMID:26646931
- MIR183: located in, HDA (part of blood plasma) PMID:26646931
- MIR185 (microRNA 185): located in, HDA (part of blood plasma) PMID:26646931
- MIR186: located in, HDA (part of blood plasma) PMID:26646931
- MIR18A: located in, HDA (part of blood plasma) PMID:18766170; HDA (part of blood plasma) PMID:26646931
- MIR191: located in, HDA (part of blood plasma) PMID:26646931; IDA (part of blood plasma; produced by platelet) PMID:26646931
- MIR192 (microRNA 192): located in, HDA (part of blood plasma) PMID:18766170; IDA (part of blood plasma) PMID:25203061; HDA (part of blood plasma) PMID:26646931
- MIR194-1: located in, IDA (part of blood plasma) PMID:25203061; HDA (part of blood plasma) PMID:26646931
- MIR197: located in, IDA (part of blood plasma; produced by platelet) PMID:26646931
- MIR199A1: located in, HDA (part of blood plasma) PMID:26646931
- MIR199B: located in, HDA (part of blood plasma) PMID:26646931
- MIR19A: located in, HDA (part of blood plasma) PMID:26646931
- MIR19B1: located in, HDA (part of blood plasma) PMID:26646931
- MIR204: located in, HDA (part of blood plasma) PMID:26646931
- MIR205: located in, HDA (part of blood plasma) PMID:26646931
- MIR20A: located in, HDA (part of blood plasma) PMID:18766170; HDA (part of blood plasma) PMID:26646931
- MIR20B: located in, IDA (part of blood plasma; produced by platelet) PMID:26646931
- MIR21: located in, HDA (part of blood plasma) PMID:26646931; HDA (part of blood plasma) PMID:18766170; IDA (part of blood plasma; produced by platelet) PMID:26646931
- MIR210: located in, HDA (part of blood plasma) PMID:18766170; HDA (part of blood plasma) PMID:26646931
- MIR212: located in, HDA (part of blood plasma) PMID:26646931
- MIR215: located in, HDA (part of blood plasma) PMID:26646931
- MIR22: located in, HDA (part of blood plasma) PMID:26646931
- MIR221: located in, HDA (part of blood plasma) PMID:26646931
- MIR222: located in, HDA (part of blood plasma; part of female organism) PMID:18766170; HDA (part of blood plasma) PMID:26646931
- MIR223: located in, HDA (part of blood plasma) PMID:18766170; IDA (part of blood plasma; produced by platelet) PMID:26646931; IDA (part of blood plasma) PMID:27121304; HDA (part of blood plasma) PMID:26646931
- MIR23A (microRNA 23a): located in, HDA (part of blood plasma) PMID:18766170; HDA (part of blood plasma) PMID:26646931
- MIR24-1: located in, HDA (part of blood plasma) PMID:18766170; IDA (part of blood plasma; produced by platelet) PMID:26646931
- MIR24-2: located in, HDA (part of blood plasma) PMID:26646931
- MIR25: located in, HDA (part of blood plasma) PMID:26646931; HDA (part of blood plasma) PMID:18766170
- MIR26A1: located in, HDA (part of blood plasma) PMID:18766170; IDA (part of blood plasma) PMID:25203061; HDA (part of blood plasma) PMID:26646931
- MIR26B: located in, HDA (part of blood plasma) PMID:26646931
- MIR27A: located in, HDA (part of blood plasma) PMID:26646931
- MIR27B: located in, HDA (part of blood plasma) PMID:26646931
- MIR28: located in, IDA (part of blood plasma; produced by platelet) PMID:26646931; HDA (part of blood plasma) PMID:26646931
- MIR29A: located in, HDA (part of blood plasma) PMID:26646931
- MIR29B1: located in, HDA (part of blood plasma) PMID:26646931
- MIR29C: located in, HDA (part of blood plasma) PMID:26646931
- MIR301A: located in, IDA (part of blood plasma) PMID:25203061; HDA (part of blood plasma) PMID:26646931
- MIR30A: located in, HDA (part of blood plasma) PMID:26646931
- MIR30B: located in, IDA (part of blood plasma; produced by platelet) PMID:26646931
- MIR30C1: located in, HDA (part of blood plasma) PMID:26646931; IDA (part of blood plasma) PMID:28062296
- MIR30D: located in, HDA (part of blood plasma) PMID:18766170; HDA (part of blood plasma) PMID:26646931
- MIR30E: located in, HDA (part of blood plasma) PMID:26646931
- MIR31: located in, IDA (part of blood plasma) PMID:24558106
- MIR3158-1: located in, HDA (part of blood plasma) PMID:26646931
- MIR3173 (microRNA 3173): located in, HDA (part of blood plasma) PMID:26646931
- MIR320A: located in, IDA (part of blood plasma; produced by platelet) PMID:26646931
- MIR320B1: located in, HDA (part of blood plasma) PMID:26646931
- MIR320C1: located in, HDA (part of blood plasma) PMID:26646931
- MIR323A: located in, HDA (part of blood plasma) PMID:26646931
- MIR323B: located in, HDA (part of blood plasma) PMID:26646931
- MIR328: located in, HDA (part of blood plasma) PMID:26646931
- MIR331: located in, HDA (part of blood plasma) PMID:26646931
- MIR335 (microRNA 335): located in, IDA (part of blood plasma) PMID:25203061; IDA (part of blood plasma; produced by platelet) PMID:26646931; HDA (part of blood plasma) PMID:26646931
- MIR338: located in, HDA (part of blood plasma) PMID:26646931
- MIR339: located in, HDA (part of blood plasma) PMID:26646931
- MIR340: located in, HDA (part of blood plasma) PMID:26646931
- MIR342: located in, HDA (part of blood plasma) PMID:26646931
- MIR345 (microRNA 345): located in, HDA (part of blood plasma) PMID:26646931
- MIR3605: located in, HDA (part of blood plasma) PMID:26646931
- MIR361: located in, IDA (part of blood plasma) PMID:25203061; HDA (part of blood plasma) PMID:26646931
- MIR3615: located in, HDA (part of blood plasma) PMID:26646931
- MIR363: located in, HDA (part of blood plasma) PMID:26646931
- MIR370: located in, HDA (part of blood plasma) PMID:26646931
- MIR374A: located in, HDA (part of blood plasma) PMID:26646931
- MIR374B: located in, HDA (part of blood plasma) PMID:26646931
- MIR375: located in, HDA (part of blood plasma) PMID:26646931
- MIR376C: located in, HDA (part of blood plasma) PMID:26646931
- MIR378A: located in, HDA (part of blood plasma) PMID:26646931
- MIR381: located in, HDA (part of blood plasma) PMID:26646931
- MIR384: located in, IDA (part of blood plasma; part of cerebrospinal fluid) PMID:24827165
- MIR409: located in, HDA (part of blood plasma) PMID:26646931
- MIR410: located in, HDA (part of blood plasma) PMID:26646931
- MIR411: located in, HDA (part of blood plasma) PMID:26646931
- MIR421: located in, HDA (part of blood plasma) PMID:26646931
- MIR423: located in, HDA (part of blood plasma) PMID:26646931
- MIR424: located in, IDA (part of blood plasma) PMID:25203061; HDA (part of blood plasma) PMID:26646931
- MIR425: located in, HDA (part of blood plasma) PMID:26646931
- MIR4286: located in, HDA (part of blood plasma) PMID:26646931
- MIR431: located in, HDA (part of blood plasma) PMID:26646931
- MIR432: located in, HDA (part of blood plasma) PMID:26646931
- MIR4433B: located in, HDA (part of blood plasma) PMID:26646931
- MIR4446: located in, HDA (part of blood plasma) PMID:26646931
- MIR4508: located in, HDA (part of blood plasma) PMID:26646931
- MIR451A: located in, IDA (part of blood plasma) PMID:20159880; IDA (part of blood plasma) PMID:25203061; HDA (part of blood plasma) PMID:26646931
- MIR454: located in, HDA (part of blood plasma) PMID:26646931
- MIR4632: located in, IDA (part of blood plasma) PMID:28701355
- MIR4732: located in, HDA (part of blood plasma) PMID:26646931; IDA (part of blood plasma) PMID:25203061
- MIR484: located in, HDA (part of blood plasma) PMID:26646931
- MIR485: located in, HDA (part of blood plasma) PMID:26646931
- MIR486-1: located in, HDA (part of blood plasma) PMID:26646931
- MIR487B: located in, HDA (part of blood plasma) PMID:26646931
- MIR493: located in, HDA (part of blood plasma) PMID:26646931
- MIR500A: located in, HDA (part of blood plasma) PMID:26646931
- MIR501: located in, HDA (part of blood plasma) PMID:26646931
- MIR5010: located in, HDA (part of blood plasma) PMID:26646931
- MIR502: located in, HDA (part of blood plasma) PMID:26646931
- MIR505: located in, IDA (part of blood plasma) PMID:25203061; IDA (part of blood plasma) PMID:25449503; HDA (part of blood plasma) PMID:26646931
- MIR5189: located in, HDA (part of blood plasma) PMID:26646931
- MIR532: located in, HDA (part of blood plasma) PMID:26646931
- MIR548O: located in, HDA (part of blood plasma) PMID:26646931
- MIR550A1: located in, HDA (part of blood plasma) PMID:26646931
- MIR574: located in, HDA (part of blood plasma) PMID:26646931
- MIR576: located in, HDA (part of blood plasma) PMID:26646931
- MIR584: located in, HDA (part of blood plasma) PMID:26646931
- MIR589: located in, HDA (part of blood plasma) PMID:26646931
- MIR590: located in, HDA (part of blood plasma) PMID:26646931
- MIR625 (microRNA 625): located in, HDA (part of blood plasma) PMID:26646931
- MIR628: located in, HDA (part of blood plasma) PMID:26646931
- MIR636: located in, HDA (part of blood plasma) PMID:26646931
- MIR6511A3: located in, HDA (part of blood plasma) PMID:26646931
- MIR6511B1: located in, HDA (part of blood plasma) PMID:26646931
- MIR652: located in, HDA (part of blood plasma) PMID:26646931
- MIR654: located in, HDA (part of blood plasma) PMID:26646931
- MIR660: located in, HDA (part of blood plasma) PMID:26646931
- MIR664A: located in, HDA (part of blood plasma) PMID:26646931
- MIR671: located in, HDA (part of blood plasma) PMID:26646931
- MIR744: located in, HDA (part of blood plasma) PMID:26646931
- MIR766: located in, HDA (part of blood plasma) PMID:26646931
- MIR769: located in, HDA (part of blood plasma) PMID:26646931
- MIR7706: located in, HDA (part of blood plasma) PMID:26646931
- MIR7849: located in, HDA (part of blood plasma) PMID:26646931
- MIR874: located in, HDA (part of blood plasma) PMID:26646931
- MIR877: located in, HDA (part of blood plasma) PMID:26646931
- MIR889: located in, HDA (part of blood plasma) PMID:26646931
- MIR92A1: located in, HDA (part of blood plasma) PMID:18766170; HDA (part of blood plasma) PMID:26646931
- MIR92B (microRNA 92b): located in, HDA (part of blood plasma) PMID:26646931
- MIR93: located in, HDA (part of blood plasma) PMID:26646931; IDA (part of blood plasma; produced by platelet) PMID:26646931
- MIR937: located in, HDA (part of blood plasma) PMID:26646931
- MIR941-1: located in, HDA (part of blood plasma) PMID:26646931
- MIR98: located in, HDA (part of blood plasma) PMID:26646931
- MIR99A: located in, HDA (part of blood plasma) PMID:26646931
- MIR99B: located in, HDA (part of blood plasma) PMID:26646931
- MIRLET7A1: located in, HDA (part of blood plasma) PMID:18766170; HDA (part of blood plasma) PMID:26646931
- MIRLET7B: located in, HDA (part of blood plasma) PMID:18766170; HDA (part of blood plasma) PMID:26646931
- MIRLET7C: located in, HDA (part of blood plasma) PMID:26646931
- MIRLET7D (microRNA let-7d): located in, HDA (part of blood plasma) PMID:26646931
- MIRLET7E: located in, HDA (part of blood plasma) PMID:26646931
- MIRLET7F1: located in, HDA (part of blood plasma) PMID:26646931
- MIRLET7G: located in, HDA (part of blood plasma) PMID:26646931
- MIRLET7I: located in, HDA (part of blood plasma) PMID:26646931
- MISO1: located in, IDA PMID:20680465; IEA
- MMEL1: located in, IDA PMID:18539150; IEA
- MMP10: located in, TAS PMID:2844164; TAS; IEA
- MMP12: located in, IMP PMID:24784232; TAS; IEA
- MMP13: is active in, IBA | located in, TAS PMID:8207000; TAS; IEA
- MMP14: is active in, IBA | located in, IMP PMID:24784232
- MMP2 (matrix metallopeptidase 2): is active in, IBA | located in, IDA PMID:18492766; HDA (part of ascending aorta) PMID:20551380; IDA PMID:24784232; TAS PMID:2834383; 2 more
- MMP20: located in, TAS PMID:9398237; TAS; IEA
- MMP3: located in, TAS PMID:3360803; TAS; IEA
- MMP7: is active in, IBA | located in, TAS PMID:1497627; TAS; IEA
- MMP8: located in, IDA PMID:2164002; IDA PMID:24784232; TAS; IEA
- MMP9: is active in, IBA | located in, IDA PMID:2551898; IDA (part of sputum) PMID:25645918; HDA (part of saphenous vein) PMID:27068509; TAS
- MMRN1: is active in, IDA PMID:39775168 | located in, IMP PMID:38237698; TAS; IEA
- MMRN2: located in, IDA PMID:11559704
- MOV10: located in, HDA (part of secretion of lacrimal gland) PMID:22664934
- MPEG1: located in, EXP PMID:28705375; IEA
- MPO: is active in, IDA PMID:6095812; IBA | located in, IDA PMID:10772654; HDA (part of colostrum) PMID:16502470; IDA (part of sputum) PMID:25645918; TAS; 1 more
- MR1: is active in, IBA | located in, NAS PMID:9780177; IEA
- MRGPRD: located in, HDA (part of secretion of lacrimal gland) PMID:22664934
- MROH7: located in, HDA (part of secretion of lacrimal gland) PMID:22664934
- MRPL18: located in, HDA (part of secretion of lacrimal gland) PMID:22664934
- MS4A1: located in, HDA (part of secretion of lacrimal gland) PMID:22664934
- MSMB: located in, TAS PMID:7566962; IEA
- MSMP: is active in, IBA | located in, IDA PMID:17338636; IDA PMID:24442440; IEA
- MSN: located in, HDA (part of colostrum) PMID:16502470
- MST1: is active in, IBA | located in, IDA PMID:7508914; TAS; IEA
- MSTN: is active in, IBA | located in, IDA PMID:12595574; IEA; ISS
- MT-ND4: located in, IDA PMID:37198654; IEA
- MT-RNR1 (mitochondrially encoded 12S RNA): located in, IDA PMID:25738459; IEA
- MT-RNR2: located in, EXP PMID:37468558; IDA PMID:11371646; IDA PMID:12860203; EXP PMID:19623253; 3 more
- MTCL2: located in, IDA PMID:20813965; IEA; ISS
- MTHFD2: located in, HDA (part of secretion of lacrimal gland) PMID:22664934
- MTMR4: located in, HDA (part of secretion of lacrimal gland) PMID:22664934
- MTUS1 (microtubule associated scaffold protein 1): located in, HDA (part of secretion of lacrimal gland) PMID:22664934
- MUC1: located in, HDA (part of colostrum) PMID:16502470; IEA
- MUC13: located in, IDA (part of large intestine; part of stomach) PMID:11278439; IEA
- MUC2: located in, EXP PMID:33031746; IEA
- MUC3A (mucin 3A, cell surface associated): located in, NAS PMID:10512748; NAS PMID:9334251; IEA
- MUC4: is active in, IBA | located in, NAS PMID:10880978; EXP PMID:12102554; HDA (part of colostrum) PMID:16502470; IEA
- MUC5AC: located in, EXP PMID:14718370; IDA PMID:31732694; IEA
- MUC5B (mucin 5B, oligomeric mucus/gel-forming): located in, HDA (part of colostrum) PMID:16502470; IEA
- MXRA5: located in, EXP PMID:25326458; EXP PMID:27599751; IEA
- MYDGF: is active in, IBA | located in, EXP PMID:17362502; IDA PMID:25581518; IEA
- MYOC: is active in, IBA | located in, EXP PMID:11431441; EXP PMID:12697062; IDA PMID:17317787; EXP PMID:19287508; 2 more
- MZB1: is active in, IBA | located in, EXP PMID:21688198; IDA PMID:21688198; IEA
- NAMPT: located in, EXP PMID:21741723; IEA
- NAPSA (napsin A aspartic peptidase): is active in, IBA | located in, IDA (part of respiratory system fluid/secretion) PMID:18216060; IEA
- NAXE: located in, IDA PMID:11991719; IEA; ISS (part of heart left ventricle) PMID:22261194
- NBL1 (NBL1, DAN family BMP antagonist): is active in, IBA | located in, IDA PMID:11594460; IC PMID:23063586; IEA
- NCAN: located in, EXP PMID:25326458; TAS; IEA
- NCOA5 (nuclear receptor coactivator 5): located in, HDA (part of secretion of lacrimal gland) PMID:22664934
- NDFIP1: located in, EXP PMID:18819914; IEA
- NDNF (neuron derived neurotrophic factor): is active in, IDA PMID:35037619 | located in, IDA PMID:20969804; EXP PMID:24706764; IDA PMID:31883645; IEA
- NDP: located in, IDA PMID:15035989; IDA PMID:17955262; IEA
- NDUFAF7: located in, HDA (part of secretion of lacrimal gland) PMID:22664934
- NECTIN1: located in, EXP PMID:11356977; IEA

Identifier: GO:0005576
Synonyms: extracellular
Parent terms: is a cellular anatomical structure
Child terms with annotated genes: external encapsulating structure (575); hyaluranon cable (2); synaptic cleft (29); extracellular organelle (2280); mucus layer (6); blood microparticle (146); perivitelline space (1); perisynaptic space (1); extracellular protein-containing complex (153)
